Organism: Drosophila melanogaster
Source: singleCellBase
Tissue: Ovary

Markers, PMID 31919193 (2):
Con, tj

Cell type: Intermingled cells, Ovary
Papers: A single-cell atlas of the developingDrosophilaovary identifies folliclestem cell progenitors
